decreased protein localization to nucleus during cellular response to hydrogen peroxide
Schizosaccharomyces pombe, PomBase single-locus phenotype annotations

A cell phenotype observed in the vegetative growth phase of the life cycle in which the localization of a protein to the nucleus is decreased during a cellular response to hydrogen peroxide.

Identifier: FYPO:0004339
Synonyms: decreased protein localisation to nucleus during cellular response to hydrogen peroxide; decreased protein localization to nucleus during cellular response to H2O2; decreased protein localization to nucleus during cellular response to hydrogen peroxide during vegetative growth; reduced protein localization to nucleus during cellular response to hydrogen peroxide
Parent terms: is a decreased protein localization to nucleus during vegetative growth

Genes whose perturbation gives this phenotype (2):
- cut15 (karyopherin alpha Cut15): cut15-85 (amino_acid_mutation, Not assayed or wild type, microscopy) PMID:15937127
- ptc4 (mitochondrial serine/threonine protein phosphatase PP2C catalytic subunit Ptc4): ptc4-R8A,R10A,R27A (amino_acid_mutation, Not assayed or wild type, microscopy) PMID:22139357
